glyoxylate reductase (NADPH) activity
Arabidopsis thaliana, Gene Ontology annotations

Catalysis of the reaction: glycolate + NADP+ = glyoxylate + NADPH + H+.

Identifier: GO:0030267
Parent terms: is a glyoxylate reductase activity
Aspect: molecular function
Evidence codes: IBA biological aspect of ancestor; IDA direct assay; IEA electronic annotation

Genes annotated directly (7):
- AT1G79870 (D-isomer specific 2-hydroxyacid dehydrogenase family protein): enables, IDA PMID:18952776; IEA; IBA
- AT2G45630 (D-isomer specific 2-hydroxyacid dehydrogenase family protein): enables, IEA
- AT5G28310 (NAD(P)-binding Rossmann-fold superfamily protein): enables, IBA
- GLYR1 (glyoxylate reductase 1): enables, IEA
- GLYR2 (glyoxylate reductase 2): enables, IDA PMID:18495639; IEA
- HPR (hydroxypyruvate reductase): enables, IBA
- HPR3 (D-isomer specific 2-hydroxyacid dehydrogenase family protein): enables, IDA PMID:21205613; IEA; IBA
